Organism: Caenorhabditis elegans
Source: WormBase phenotype annotations

Genes whose perturbation gives this phenotype (70):
- apc-1 (Anaphase-promoting complex subunit 1): (allele) WB:WBVar00000194
- C33D12.17 (ncRNA): (allele) WBPaper00032309
- cdl-1 (Histone RNA hairpin-binding protein): (RNAi) WBPaper00005142
- ceh-31 (Homeobox protein ceh-31): (allele) WBPaper00032309
- cye-1 (G1/S-specific cyclin-E): (allele) WB:WBVar00000185
- evl-1: (allele) WB:WBVar00000203
- evl-12: (allele) WB:WBVar00000199
- evl-13: (allele) WB:WBVar00000197
- evl-14 (Cnd1 domain-containing protein): (allele) WB:WBVar00000186
- evl-15: (allele) WB:WBVar00000212
- evl-16: (allele) WB:WBVar00000183
- evl-17: (allele) WB:WBVar00000184
- evl-18 (Cell division control protein 45 homolog): (allele) WB:WBVar00000205
- evl-19: (allele) WB:WBVar00000188
- evl-2: (allele) WB:WBVar00000207
- evl-20 (ADP-ribosylation factor-like protein 2): (allele) WB:WBVar00000193
- evl-21: (allele) WB:WBVar00000210
- evl-23: (allele) WB:WBVar00000196
- evl-24: (allele) WB:WBVar00000211
- evl-3: (allele) WB:WBVar00000189
- evl-4: (allele) WB:WBVar00000191
- evl-6: (allele) WB:WBVar00000208
- evl-7: (allele) WB:WBVar00000198
- evl-8: (allele) WB:WBVar00000192
- evl-9: (allele) WB:WBVar00000209
- F02D8.1 (uncharacterized protein): (RNAi) WBPaper00026841
- F29B9.5 (Thioredoxin domain-containing protein): (RNAi) WBPaper00005337
- F46H5.11 (Nucleotide-diphospho-sugar transferase domain-containing protein): (RNAi) WBPaper00026841
- fos-1 (Transcription factor fos-1): (allele) WB:WBVar00000195
- grd-12 (Ground-like domain-containing protein): (RNAi) WBPaper00026841
- grd-13 (GRounDhog (hedgehog-like family)): (RNAi) WBPaper00026841
- grd-14 (GRounDhog (hedgehog-like family)): (RNAi) WBPaper00026841
- grd-7 (Ground-like domain-containing protein): (RNAi) WBPaper00026841
- hbl-1 (C2H2-type domain-containing protein;Hunchback-like protein): (RNAi) WBPaper00040280
- hlh-28 (BHLH domain-containing protein): (RNAi) WBPaper00029063
- hlh-29 (BHLH domain-containing protein): (RNAi) WBPaper00029063
- hpl-1 (Chromobox protein homolog hpl-1): (RNAi) WBPaper00005176
- hpl-2 (Chromobox protein homolog hpl-2): (RNAi) WBPaper00005176; (RNAi) WBPaper00028369
- let-346: (allele) WB:WBVar00242143
- let-418 (Protein let-418): (allele) WB:WBVar00000201; (allele) WB:WBVar00000202; (allele) WB:WBVar00241920; 1 more
- let-420: (allele) WB:WBVar00241921
- let-421: (allele) WB:WBVar00242175
- lin-13 (Zinc finger protein lin-13): (RNAi) WBPaper00028369
- lin-14 (Protein lin-14): (RNAi) WBPaper00040280
- lin-28 (Protein lin-28): (RNAi) WBPaper00040280
- lin-29 (C2H2-type domain-containing protein;Zinc finger transcription factor lin-29): (allele) WB:WBVar00089429
- lin-40 (DIOX_N domain-containing protein;ELM2 domain-containing protein): (allele) WB:WBVar00144610
- lin-42 (PAS domain-containing protein;Period protein homolog lin-42): (allele) WBPaper00028283; (RNAi) WBPaper00028283
- lin-43: (allele) WB:WBVar00603961
- lis-1 (Lissencephaly-1 homolog): (RNAi) WBPaper00004895
- mett-10 (U6 small nuclear RNA (adenine-(43)-N(6))-methyltransferase): (allele) WB:WBVar00145374
- ned-8 (Ubiquitin-like protein NEDD8): (RNAi) WBPaper00004363; (RNAi) WBPaper00005337
- nud-1 (Nuclear migration protein nudC): (RNAi) WBPaper00004895
- pad-2 (GDP-fucose protein O-fucosyltransferase 2): (RNAi) WBPaper00024260
- pas-5 (Proteasome subunit alpha type-5): (allele) WBPaper00032182
- ptr-11 (SSD domain-containing protein): (RNAi) WBPaper00026841
- ptr-18 (Patched-related protein 18): (RNAi) WBPaper00026841
- ptr-23 (SSD domain-containing protein): (RNAi) WBPaper00026841
- ptr-3 (SSD domain-containing protein): (RNAi) WBPaper00026841
- rbbp-5 (Retinoblastoma-binding protein homolog 5): (allele) WB:WBVar00252138
- rfl-1 (NEDD8-activating enzyme E1 catalytic subunit): (RNAi) WBPaper00005337
- rfp-1 (E3 ubiquitin-protein ligase bre-1): (RNAi) WBPaper00006398
- smo-1 (Small ubiquitin-related modifier): (RNAi) WBPaper00005337
- spe-49 (Dendritic cell-specific transmembrane protein-like domain-containing protein): (allele) WB:WBVar00242139
- uba-2 (SUMO-activating enzyme subunit uba-2): (RNAi) WBPaper00005337
- ubc-12 (NEDD8-conjugating enzyme ubc-12): (RNAi) WBPaper00004363; (RNAi) WBPaper00005337
- ubc-9 (SUMO-conjugating enzyme UBC9): (RNAi) WBPaper00005337
- ula-1 (NEDD8-activating enzyme E1 regulatory subunit): (RNAi) WBPaper00004363; (RNAi) WBPaper00005337
- xnp-1 (Transcriptional regulator ATRX homolog): (RNAi) WBPaper00024322
- zyg-1 (putative serine/threonine-protein kinase zyg-1): (allele) WB:WBVar00000348; (allele) WB:WBVar00087991

Phenotype: everted vulva
The eversion process, in which the vulval invagination is turned inside out during the final molt, is disrupted. In C.elegans, such variations in vulval eversion are primarily due to developmental defects in the somatic gonad (and sometimes vulva).
Identifier: WBPhenotype:0000696
Parent terms: is a vulva morphology variant
